# Diamond-Blackfan anemia 17

Organism: Caenorhabditis elegans
Source: Alliance of Genome Resources disease annotations
Evidence codes: IEA electronic annotation

A Diamond-Blackfan anemia that has material basis in heterozygous mutation in the RPS27 gene on chromosome 1q21.3.

Associated genes (1):
- rps-27 (Small ribosomal subunit protein eS27): implicated via orthology, IEA based on RPS27 (Hsa)

Identifier: DOID:0111880
Synonyms: DBA17; RPS27-RELATED CONDITION; RPS27-related Diamond-Blackfan anemia
Parent terms: is a autosomal dominant disease; is a Diamond-Blackfan anemia
